Organism: Homo sapiens
Source: Harmonizome dataset ENCODE Histone Modification Site Profiles (part 1 of 4)
Set type: histone modification site profile
Association: gene-histone modification site profile associations by modification of histone near gene in cell line
Measurement: histone DNA-binding by ChIP-seq

Genes (10907):
NUPR1, NPM3, RAB9B, NAE1, INTS6L, PRKAR2A, MIR3199-1, GLA, BAIAP3, KIF26B, TENT4B, LRRC47, BRCC3, ARVCF, CFAP43, POLR2E, GSTO2, MCF2L2, MGC12916, CPA6, IQGAP2, ABCC1, LZTR1, CREBBP, NRG4,
ERCC4, KATNB1, RALGDS, GSTT1, NR2C1, LYAR, LDB2, ALKAL1, LINC01011, CMTM4, PAFAH1B1, RPGRIP1L, IFNAR1, CALCRL, CC2D2B, HYOU1, FHIT, NMRK1, BABAM1, NNMT, HSPB8, CCDC9B, CAV2, CCDC136, HMGB3,
KIF27, ALDH5A1, FUS, NAA20, YJU2B, MEST, LUZP6, AHNAK, MTA3, ARHGEF26, DERL3, MIR3677, IDI1, HAUS2, LRR1, FAM86EP, HSPA5, CDC42EP4, NUP205, RCBTB1, RBL2, ING2, EIF2B5, KCTD19, MTMR14,
NIBAN1, PLEKHF2, C17orf58, ACOX1, JUP, CADPS, LOC643387, MSANTD3, PEA15, RPL8, CKM, SCAMP2, FOXA3, EVA1B, FOXJ1, TCIM, AP3S2, C2orf69, EDNRA, ENOSF1, GALNT18, DLX3, COPS2, NOC4L, KCNK3,
LOC256880, IL17D, COL1A2, KIAA1586, HVCN1, CWC27, NUCB1, CCDC85C, PDE8A, PLCD1, RPS26, SCNM1, CIDECP1, HCST, EXOSC7, CCND2, GJC1, RCN1, PALS2, CTF1, DPM2, PLAAT1, MRPL21, ALX1, CDC42EP1,
NR2F6, COX5A, CCZ1B, REPS1, MEDAG, LPXN, PNRC2, OXA1L, SCAP, NEFM, FGR, GAS6, CYP20A1, PPP2R1A, ALG3, MTERF1, RASSF3, SAP130, C14orf119, NHP2, FBXL13, JMJD7, REPIN1, PSMB7, PITX3,
COX6C, PDCL, PPM1F, RPP25L, RDX, ESS2, EDN1, MIR4738, CATSPER2P1, NMNAT3, KCTD8, GAK, MIR125B1, CALHM6, KYAT3, RB1, MIR4521, LAMB3, HOXB6, NRG3, KCNB2, LTB4R, TMEM250, YJU2, CNTNAP3B,
PODNL1, MAML3, LOC100129917, DDO, PLEK2, KRR1, ACADVL, PSMC3IP, C2CD4C, H2BC13, RBBP4, FBL, ARL6IP4, NKAIN3, CD2BP2, RGS11, ALDH4A1, AHSA1, LOC284648, ARHGAP45, COTL1, AURKB, F11R, NUB1, CKS2,
MRRF, EHD2, NET1, PIAS2, KTI12, IFNGR2, COBL, CORO7-PAM16, PTPRN2, DDHD2, LRCH2, PREP, PRR16, FAM156B, GADD45A, GRAMD2A, FRS3, C12orf42, CMTR2, SCPEP1, MINK1, CUL3, C2orf68, ARIH2OS, RBM24,
BANK1, NEK3, ANO5, LACC1, CEP128, DDX19A, PLA1A, EIF2S2, DUSP23, COL18A1, AHR, PSORS1C2, KMO, HIP1, DCAKD, PRRG2, IQCE, KIF21A, HAUS3, KLHL32, FITM2, PRR5-ARHGAP8, AP3B1, BOK-AS1, DMTF1,
NFE2L2, GPATCH2L, CAMK1, CYP26C1, RPS7, ADIPOR1, PSMD4, MLLT10P1, PHF8, DPY19L2P3, CALCA, ATP5PD, HSPA4L, MIPOL1, KARS1, MIR3609, BRF2, CERCAM, CMAHP, NKD1, GPR107, KLK13, DPPA4, FAM47E-STBD1, GCNT2,
CDCA8, SHTN1, PLEKHD1, NRADDP, EPHA2, NCOA5, ELAC1, RNASEK-C17orf49, PXDC1, CDH15, ELP3, OMA1, IER2, GNPAT, MANEA, EPM2A, MCEE, JRKL, RAB3C, RPF1, NFE2L3, H2BP1, MB21D2, FBXL19-AS1, USF3,
ARRDC3, ATXN7L2, DENND4A, KCNH8, HYCC1, GUCY1A1, POC5, NHS, GLTPD2, PNPLA4, PTPDC1, NAP1L1, CTU2, RNF103-CHMP3, RIOK2, APP, C9orf85, ARHGAP21, ITGB4, BBS9, PORCN, DHX35, PELI1, PSMC2, POLR3B,
NCAM1, MRPL42, RBM14, NPAS1, DUSP22, HPRT1, GM2A, ALYREF, RPE, HNRNPA2B1, TEDC1, KDM1B, ATP6V1H, KISS1R, RIPOR2, EDC3, ATG7, PLS1, ARL4C, SEC14L2, APLP2, LRP3, ARPC3, PARP11, HIBCH,
RNASEH1, FAM171A1, B4GALT3, H2AC6, ICE2, SCG2, DKFZP434A062, DUSP26, PLPP7, MORC3, LAMP5, PPP2R5B, PERP, IARS2, NPM2, RPAIN, GSN, CYC1, KLF6, RSAD2, CACHD1, MTARC2, NAA35, RERE, EEIG2,
FGFRL1, PCIF1, LARP7, MYO1E, FOXD2, MIR3131, AIMP1, SNORD139, KLHDC10, MAP4, PAK1IP1, MED28, PYGO1, HNF1B, CTCF, ARMC9, ACE, LOC100506474, BAG4, ABHD1, RAB20, EIF3A, CCDC146, GPM6B, DNTTIP2,
DIP2C-AS1, RFC1, COL21A1, MMAA, BTG4, PDPR, EIF4E1B, EIF4A2, MIR22HG, DNAH6, CEP170, LEF1, C8orf58, AKAP1, SDHB, LSM12, AXIN2, NUFIP2, ROGDI, MTMR11, DYRK2, DCTPP1, AFDN, JAK2, GALNT4,
GPC1, IGFLR1, HEG1, EPS8L1, PCF11, IFT140, CCM2, FEZ2, CCP110, CSTF2, PLPPR4, ACADL, MTNR1B, NME1, PDE5A, RNF144A, PMM1, PRMT9, MIR3939, ROBO2, SNHG28, NUDT1, RASSF4, CIMIP5, PHTF1,
MIR17HG, ACBD6, PAPOLA, FGFR1, PDX1, NBR1, PARP4, MIR4426, ASXL1, NKX6-1, CC2D2A, JKAMP, HPS4, RECQL4, MRPL15, CDK5RAP2, NCSTN, MAP4K1, CTBP2, OPA3, CSRP2, GPX1, NUBPL, BCL6B, NEK7,
FOXJ3, ELP2, POFUT4, RTKN, CYP1A1, RAB7A, ATXN7L3, LOC100505835, MTMR3, AMZ1, C18orf32, SCN9A, CFAP97, METAP1D, LPGAT1, ECHDC3, PPP1CB, C2CD2, LSM14B, ORC6, ENDOG, HIF1A-AS2, NFU1, FOXH1, NDUFB8,
GALC, MELTF, RPA1, HES1, ADNP, MYO1C, NKTR, CIMIP6, PDE1B, MESTIT1, NPBWR1, POLR2J2, PRODH2, OPTN, C19orf47, IFIT3, KEAP1, PSMD1, H2AC21, EFHC1, NRN1, RPL3, ARHGAP27P1, RNF2, LOC100287042,
BICC1, EFCAB11, RECQL, FAN1, PRR15L, MTIF2, PPWD1, PPP4R4, DOCK7, SEC23IP, OPA1, KDM5C, MAP6, LOC100272217, ANKRD50, P4HA2, MIGA1, MAP2K5, EDARADD, LUZP2, ADAM32, GABARAPL2, OSBPL3, KAT2B, IQCB1,
ENHO, MIR190A, MAP1B, KCNJ11, COA6, FRZB, ENPP2, DPF2, MAGIX, PPID, CDC42SE1, GRM1, PKP1, EDRF1, APOBEC3B, OAZ2, KCTD16, RAD21L1, PLEKHH3, ABAT, MOGAT3, CAND2, PBXIP1, MTBP, GFOD1,
ORAI3, IFIT1, DOCK11, CASP3, PCDHGB2, ACTN4, RNPEPL1, ACADS, ICAM2, CBR1, MGAT4B, GEN1, HRAS, KCNG1, PTRHD1, PPP1R3E, CDKN1B, GUCY1B1, GZF1, ENDOD1, RPS19BP1, EFR3A, ITM2B, ISL1, PIM1,
EEF1AKMT1, PPOX, ASCC1, DPH7, RABAC1, ASB6, CCDC40, HEATR1, ERLIN2, PABPC3, HSPA4, EEPD1, CITED2, CTTNBP2NL, E2F2, EIF2B2, P3H3, DYNC1LI2, CHIC2, PRR12, RNF182, AK1, DNASE1L1, ATAD2B, NDST2,
NLRP6, APOL1, NSG1, ANKRD27, MICU2, PGM5P2, EMC4, KRIT1, CLEC4E, PVRIG, ACSF3, RPL26L1, FZD8, MIR1322, RBM14-RBM4, HMX3, PSMD10, SEC24A, NAPA, CFAP74, RNF32, ARTN, PAX8, FLJ37035, NEK5,
MIR4529, RNF216P1, ELOVL3, CFAP45, B4GALNT4, NOXA1, CSE1L, PHIP, CASTOR2, PIGV, HERC1, LOC440173, NLRP3, ATF7, PRKACB, AGBL3, PEX12, ASPH, LOC645166, SCNN1A, ECE1, RTN3, NFE2L1, LHFPL2, MDM2,
IL4R, CSNK2A1, CNPPD1, ATF6, BUD31, LOC646938, MRPL18, CNTN6, BCL6, LDLRAD4, CTTNBP2, DHX8, BMERB1, IPO7, GPATCH1, KIF3A, RNF111, NHERF4, AMN1, C3orf70, CCNDBP1, PCDHA13, CD46, APOO, FBXL4,
CX3CL1, IRF3, MED27, LMBR1, PCM1, PSMA3-AS1, EEF1G, AEN, PIGA, REXO4, DNAH1, HS6ST1, AFAP1L1, ATMIN, CCDC163, KLHDC9, FAM90A1, PHF6, BSN, FBN2, H2AC4, CCDC80, DDX18, TSLIG3A, MBD2,
KDM4B, C11orf96, CH25H, MORN4, LINC00526, BARX2, RBP7, ILK, RAB1B, C8orf76, PLCB1, ATXN8OS, BRWD1, H3C1, HSD17B11, GLRX3, P2RX6, MYO9B, RBM38, KDM3A, BASP1, TSLIG3B, MIRLET7E, ALDH1A2, FTL,
PRKCSH, CCDC93, PRAC2, CREG2, PTPRE, CDC14A, RAPGEF4, BTD, NOP14-AS1, HCN1, LOC389765, CIRBP-AS1, CCDC43, PGPEP1, FARSB, CRTAC1, ADCY4, EMILIN2, RAD21-AS1, LRRC24, HAUS7, MARCHF6, PUS1, EPHX2, LOC145845,
LKAAEAR1, NRIP1, PPM1H, BRD9, COL23A1, MIR4651, MAP3K10, KPNA2, PARD3, ACSM5, MME, BRD8, BOC, ENPP4, BCL7A, DONSON, PLBD2, DKC1, CENPO, HID1, PDXDC2P-NPIPB14P, MELK, PTPN11, LIN9, GPR35,
MLKL, ALKBH6, CTU1, FSIP1, CCDC142, CCDC50, EFCAB14, ACSS1, PSMD2, EXD1, LNX1, INTS7, EFCAB6, BAZ1A, TOP6BL, FZD1, KCNB1, COL4A5, RAB10, GPR62, MMD, NACA, ATG3, ADSS2, GBA1LP,
ENOX1, OSR2, LRRC57, SARS1, PEX1, CYB561D2, DNAJC19, ACVR2A, BRINP3, HDAC6, OAS2, LAYN, MMS22L, ATG12, PPM1B, CEP120, SDHAP3, CTSV, LINC00336, ARHGAP5-AS1, DCAF8, HTATSF1, AMIGO2, BORCS5, CLN8,
LONRF3, LRP1, DSC2, CDKN1C, EP400P1, ARPIN-AP3S2, PCDHGA11, POPDC3, OTUB1, AP1S3, NBN, KDM7A, NFX1, COXFA4, MIR3613, LINC01963, CEP44, LYPD1, LRRIQ3, BEX3, ITGB1BP1, AKR1A1, LOC642361, NDE1, LOC100507373,
PINX1, GJB6, HYCC2, IFT88, NUDT3, KRTCAP2, CCDC175, MIR641, ADGRV1, PFKFB3, PM20D1, PCDHB16, PEX11G, ELOVL1, DIAPH2, FKBP14, CDC42SE2, FGFR4, AGK, H2AC12, AZI2, LDOC1, MORC2-AS1, MYO9A, ANKRD40,
ABT1, GPBP1, HPSE2, PTGER4, RPS2, ADAMTS18, PAICS, GGCX, CCDC89, CIB1, RAC3, CNPY3, RNF139, ANK3, RMI1, SDCCAG8, PMS2P2, COLGALT2, REEP3, LAMTOR4, KAT7, MAGI3, PINK1, RIC8B, PARP8,
HS1BP3, FRYL, LYRM9, CASP4, ADGRG2, AMOT, CHPT1, AGO4, CMAS, PET117, MATCAP2, DTWD2, NELFA, MICALL1, ANKFY1, FAM66E, SEC16A, PNP, IL17RC, NAB2, ITGA3, ERGIC3, CSNK1E, FAM162B, ANKRD54,
DNAJC15, PIAS3, KRT19, PDP1, ABCB6, MED11, MON1B, CETN2, OAZ3, MAPK3, MRPL46, MYL6, IFRD2, REV1, GRM2, FAM220A, RFC3, LDLRAD3, PABPC1L, DRAXIN, ATP6V1G1, LOC145783, RTRAF, PPP1R14C, PTK7,
C6orf62, CREB3L2, ARID5A, PHF13, NUDT19, DR1, DPM3, ALDOC, BRME1, ADAMTS9, GAREM2, LRRC49, HEBP1, ALMS1, KRT80, GTF3A, LAMB2, RFX5, PXT1, RAB13, CRIP3, CSRNP2, ETV1, POU2AF3, FXYD2,
APOL2, PDCD10, EIF6, PLCE1, ETV7, POLR2F, POLK, PNMA2, DPYSL4, SDAD1, OTUD5, RSAD1, ANXA5, ABITRAM, MRPL58, EVA1C, PTGER2, NKIRAS2, ECM1, ABTB2, RAB33A, AGMO, DYM, DNAJB4, C5orf15,
DHX37, RPL19, LYN, PPP2R5E, CDK5RAP3, RGL3, EIF2B3, COQ10A, HAR1B, EVPL, SDK2, CHD2, CCT8, MYDGF, MED14, MARK2P9, PBX2, EDEM3, LYSMD1, BHMT, AP2S1, CPVL, ASAP2, PRR29, REX1BD,
MIR4516, CAMTA1, ATP6V0D1, DNAJC13, PEMT, LRRN1, ALKBH7, FERMT2, HSPG2, CNTNAP1, PCDHA11, COQ4, MKRN1, NAA15, COPS4, BRWD3, CKLF, MT1IP, ITGB1, LINC02875, MC4R, H2BC20P, NDUFA10, PAWR, AIRIM,
CLP1, ENTPD6, METTL3, ECT2L, ACTL10, MAPK13, PLEKHG7, GPR173, INSYN2B, INTS10, ASPHD1, H2BC18, CLUHP3, HMGN4, ANXA6, ERCC1, AFG3L2, CSK, MYO10, ID3, C19orf44, PPIL2, CFAP53, CRTAP, ATG4A,
N4BP2, ARSA, CEP170B, ACE2, KBTBD3, FAM216A, MYBL2, PPP6R1, MYCBP, ALDH1A1, MSH2, GALNT16, HIGD2A, MIR130B, KCNJ6, NME1-NME2, BOLA3-DT, MPZL1, RPL34, CLDN1, GTF2IRD1, CHRNB1, FAM50A, POLRMT, MBTPS2,
ARCN1, MAPKAPK5-AS1, IQGAP1, ELOVL6, INO80B-WBP1, EME1, RNF41, KLF5, FAM76A, H2AC13, OIP5-AS1, NOL9, CAV1, ADCY8, KLRG2, CFAP47, PIK3R3, DNAH10, CREB3, CLPX, GPRASP1, MIR503, PIANP, ANKRD36, FBXO22,
BORCS8, ARHGAP10, HOXC6, FAM86B1, DELE1, GAS2, LOC391322, DBF4B, FRY, MRPS11, DNAJC12, CD47, KCNG3, RHOD, LTAP1, PLK1, RSPH3, ARHGAP40, NECTIN3-AS1, LOC100630923, RGS16, NPY4R, NCOA2, COPG2, CYP24A1,
DCUN1D2, COQ2, IDH3A, ACOX3, KMT2E, CATSPERT, CYREN, MIR1229, FMNL1, DSTN, DEGS1, COL1A1, HCG4, RNF5P1, PSMD13, MAU2, MRNIP, ARL2BP, PGBD1, RALA, NTRK2, MARCKSL1, PHLDB2, MIR3124, ATOH1,
EDEM2, NDUFB5, ARL3, CCNE1, RGS7, KCNC1, ERAP2, BEND4, MACROH2A1, AKIRIN2, SALL1, ANKRD20A11P, CPOX, SCNN1G, RALGAPA1, GRAMD1C, HSPB9, NRDE2, JPT2, CALR3, GMNC, CIAO2A, DCTN2, AGL, KLHDC4,
AGTPBP1, PRKD2, SIRAL2, LOC100130093, GDI1, NECAB3, AKAP7, ATG14, MIR26B, MSRB1, NAIF1, NNT, NEDD8, S100A4, DNAH12, PLXNC1, BCOR, KMT2A, HTRA1, KIRREL3-AS3, FBXO4, PMS2P1, LOC100289361, CTDSPL, MGC16275,
CDH3, RAB12, NT5C1A, C21orf91-OT1, BAD, PTPRD, FBLN1, LOC730102, FAM43A, PISD, NUMB, C9orf50, CCDC110, HTATIP2, INO80D, NAPRT, IL18, ASXL3, CHRDL1, GUSBP4, CAT, MTOR, ALDH3B1, KCNK13, CHP1,
LOC100192426, CHMP6, RIOX2, MSMO1, PABPC4L, GIT2, PCDHGA5, RBL1, LRCH4, DYNLT1, ASB3, C2orf15, MIR200B, CNOT8, GAR1, FLVCR1-DT, PCDHA12, FAM86C1P, REV3L, CMTR1, CHD7, IRF4, EGFEM1P, HCCS, IFI27L2,
NEIL1, KCNJ5-AS1, ADAM12, CLTA, HAS3, CCND3, DYNLT3, MIS18BP1, MIR4277, B3GLCT, CLCN5, CECR7, DDX1, KIF11, CNR1, EBI3, KLHL2, ANTXR2, CDC37, ETAA1, GOPC, BRMS1, RNASEH2B, LRRIQ1, HSD3B7,
DPP8, GJB1, INPP5A, PLEKHM3, ADAMTS2, PMF1, PPP1R3G, CLDN12, CDC40, RNF220, SCAMP4, MCRS1, CHD4, ENKUR, DDX49, H2BC6, PCMTD1, RPL18A, BAALC-AS2, ITM2C, DTL, CPEB4, CPD, GOLGA3, GOT2,
ATP10D, C1orf52, ODAD3, PPP1R35, MN1, KIFAP3, PARP15, LRRK1, RAB26, JOSD1, PIP4K2A, GALNTL6, PCYOX1, IKBKB, ARHGEF37, ARL1, COQ9, GCH1, NTN3, FBXO6, ADCY3, POLE3, APBB1IP, RAB11B, GUCD1,
CFAP52, CDH1, DNAH8, CEMP1, NBEAL2, MAPKAPK5, NUP214, SCLT1, KDM5B, CTNS, CDH13, FAHD1, DIXDC1, LRRC45, VPS35L, OPRL1, HNRNPU, NUDT12, LOC148413, PILRB, HOOK2, EEF1E1, RASD2, MDM4, EIF3H,
PPARGC1A, HENMT1, ALG2, H3C11, CDC42, HMMR, MEIS3P1, NDUFB9, BRPF3, ADPGK, MIR3621, ATP8A1, HLA-H, RIPOR3, CRIM1, FBXL12, HEPN1, PEX3, FANCA, FCHO2, CDH10, CCAR2, PCTP, CELF6, PTCD1,
LRRC8D, ATOH7, MYOCD, ZNG1B, ARFGAP3, MIR648, MRAP2, SLC9A3-OT1, LAMA1, ATF7IP, BCL3, ATXN7L1, CLIC4, PURA, CTSC, C1orf53, APH1B, FKBP15, LMAN2L, NELFB, AGAP1, CLDN3, CYB5R1, ERCC6, EIF1AX,
GFRA3, DBF4, OSCP1, C1orf159, PLK4, HIPK2, PDCD5, EFNB3, KDM5A, PIP5K1A, HIF1AN, PIKFYVE, DHRS11, PLXNA3, ANKRD18A, ATM, FRMD8, DDHD1, PIGK, MAB21L1, PTENP1, PHLDB1, RPL39L, PWWP2A, LOC283194,
RAB4B, C6orf132, DNPEP, NDFIP1, PLRG1, CRYAB, ATP9A, PSMD8, HELZ, NOL12, NKIRAS1, IGFBP7, GNL3, DSTNP2, DUSP15, CASP9, PRLR, RUSC1-AS1, ATRNL1, LINC01555, RNASEH2A, APC, AKAP10, POU2F2, H3C4,
FMNL3, MTCH1, NDUFA8, CDC42BPB, MIR9-2, INO80B, CFAP184, KCNS1, MAMLD1, RAD51L3-RFFL, PLXND1, S1PR2, ELAC2, FAM43B, PDK3, CLDN4, NAB1, SLC71A2, DOK7, GSTM5, IER5, PTPRG, BAMBI, GRM8, MIR4281,
RPL22L1, FLYWCH2, NUTF2, RUMY1, DAD1, MRPS15, CTBP1-DT, TMEM121B, CYBRD1, HERPUD1, HNRNPUL2, ADHFE1, OGA, DGKH, HEY1, RNF13, CCDC181, PLAAT3, NETO1, PEX5, PPP3CB, WASHC5, PGBD2, SLC49A4, PARP2,
ESYT2, ANKRD53, KIAA0319L, MACF1, IRF1, PNMA8B, RAD21, CNOT7, PKNOX1, ATP5MF-PTCD1, FBXO2, IL32, LNPK, CHMP2B, ATG101, GLTP, KCNMA1, MBTPS1, ROR1, PLD3, FZR1, OXSM, BRIX1, CCDC28B, NCAPG2,
MROH6, CXCL14, ABCD1, ATF6B, GYPC, FANCC, FKBP3, C3orf52, ISLR2, CA8, PIK3CD, C2CD3, LOC339874, PI4KA, EAPP, C17orf100, ATAD1, TRMO, LBX2, QPCT, CDKN2B-AS1, RBMXL1, BTBD3, GTF3C4, ACD,
DNAJC14, RCAN3, SAR1B, HS6ST3, COPRS, PCDHA1, NAPB, LOC284023, CIAPIN1, ATXN2, ITSN1, BUB1, PRTFDC1, NUDT17, CREB3L1, NHLRC1, ANKRD33, GFOD2, ARFRP1, CCNJL, DEMA1, GRIN2A, NPTXR, KDM4C, LINC01621,
C9orf43, RNF185, HAVCR1, ADA, EML5, LOC100287036, CACNA1C, CEP89, DPH1, ATP5ME, ANKRD10, DBP, KLHL8, PFN1, GRB10, OSTF1, EHHADH, MTA1, AKTIP, GRIA4, MIR4767, RBM3, MIR663A, LOC644961, RSPRY1,
IVD, BCL2, RAVER2, MCCC2, NPHP3, ANKRD31, ARAP2, C21orf91, REXO2, RASA4CP, NEAT1, DCAF13, DPYD, KCNJ1, F11, NAGA, CRYBG1, AQP1, BMP4, LONRF2, PPP3CA-DT, LOC100506713, RPP38, MTX1, N4BP1,
ARMC8, NPRL2, RAB29, FHOD1, BMAL2, CTDNEP1, LINC01816, HHIPL1, POLD1, KLHL24, CRTC2, EFEMP2, RBBP9, PANK4, NMB, NT5DC2, ATP6V1D, GNA13, ACVR1C, LMF1, HILPDA, LAGE3, JAZF1-AS1, RNF168, COP1,
CSRP1, FAM167A, PRORSD1P, FAM78A, ALG5, PWWP3B, DKK1, PSME2, ARIH2, MNS1, ECHDC1, HAGHL, NPTN, PSRC1, C1orf174, RUBCN, PRR34, PRKCZ, APBA1, COX11, GPR108, COMT, BCHE, LOC283922, APLN,
GBP1, ANKLE2, GLIPR1L2, ANAPC15, DMAC2, PLSCR3, PPFIBP2, IL17RB, KAT8, RASGEF1B, FSBP, ADSS1, PARP10, INO80C, METTL26, PTGFR, PANK2, ERG, HAVCR2, EPS8L2, PCK2, RRS1, BMP8B, ABCD2, LIF,
IL17RD, LOC93622, PRMT7, MAP4K2, ATG4C, CXADR, OSGIN1, AXDND1, HMBOX1, RAB42, DTNBP1, LRFN5, CNNM3, GNG11, FAM78B, BCO1, DHDH, NPR1, PTPN1, ATP6V0A4, ACTR8, MTHFD2L, LOC648987, RETREG3, EPCIP,
PFKFB2, RPL36, DCAF10, HLA-L, CADM1, NPHP4, CEBPZ, RTL5, ADRA2A, HSD17B7P2, PANK1, DIS3, CYTH2, MMADHC, GATB, ENPP5, DHX15, CFAP95, SALL4, RUNX1T1, GPRC5A, PROSER2, MYF6, APBB3, NUP160,
HP1BP3, ANKRD63, LATS2, PPP4R1L, LPAR2, KSR2, ALDH1L2, ANKRD36B, RNF121, HTR1B, LINC00309, KHDRBS1, MIR4638, PRKCQ, KBTBD4, SCRIB, NR5A2, GATA6, CAMK2D, ASCC3, ACIN1, CCDC177, C22orf23, MIR2277, CENPS,
CENPI, HTT-AS, PES1, PAOX, C9orf163, ESD, KCNJ12, PLA2G12A, PARD6A, SBDSP1, PIGM, ACO2, DRC3, GRIA2, PHKA2, RPL10A, RAB43, EEF1A2, DAZAP1, HOPX, ATG9A, GBP2, CACNB2, NECAP2, EPHX4,
ATRN, LPCAT3, CBX5, QKI, ETV2, LGALS1, FLT4, B3GNT8, RACK1, DDRGK1, PSD, MIR4664, SAMD1, PPP1R37, MRPL1, IRS4, AP4B1, DRC8, FBXW9, S100A11, FAM47E, DEPTOR, FUCA2, RHPN1-AS1, PCNX3,
NOX5, CCDC66, EPHA3, ANKS4B, GPN2, LRRC32, H1-5, PPFIA1, C6orf120, MAN2B1, PRKRIP1, MIR130A, DPYSL2, KLHL7, REEP4, NKRF, ACP1, GBP4, FBXW8, ABHD3, PGF, MPO, KLF12, LOC375196, RAD18,
FAM13A, CCDC51, ALKBH5, MAPK14, MEIG1, FLJ21408, PSMA3, NEDD8-MDP1, PRXL2B, EPN1, LMF2, LOC100289561, CEBPD, ELMO1, BCAR1, C3orf62, EXO1, LINC00239, ABCB8, CCDC150, PP12613, PRC1, ARF3, PCBP1, RABEP1,
GOLM1, LGALS3BP, NTNG2, HECTD4, NDRG2, ALS2, PCDHGB5, AP1M1, KDM4D, MRPS18C, KYAT1, NAA25, AGO1, MXD4, RFX7, ACTRT3, LOC440700, C8G, IPMK, RIGI, MAFA, MYCN, IRAK4, MTA2, COL8A1,
ENTREP3, RNF217-AS1, ASAP3, ANKRD46, ANAPC16, PRDX5, ZNG1A, ERLIN1, PLCXD3, DENND10P1, TLCD3A, CLDN16, ZFTA, EPN3, CNNM2, PPME1, CYP27B1, GKAP1, FIGNL2, MATR3, CDC14B, AMZ2, NUP88, GPRASP2, NXNL2,
OAF, LRRC75B, PELO, HDDC2, NME4, CAMK2N1, MFN2, GPNMB, CISD3, PDIK1L, LOC100652770, SAP18, HMBS, GPX8, GBGT1, MIR4683, CHUK, MYL9, FAM168A, ACO1, CASTOR3P, MICAL2, KLKB1, TMEM266, DDX28,
RRM2B, PCGF3, HOXD4, ERCC2, LPCAT1, RPS29, FIBP, DPH5, NME5, P4HA3, PCDHB3, JPT1, GCOM1, FANCL, KANK1, CRK, KIF5C, FZD5, MKKS, B4GALT6, PPM1M, MOCS1, PAQR3, CTSH, COG5,
MTNR1A, EPM2AIP1, NRK, FGL2, ICAM5, GIT1, RRAGD, BMPR1A, AOPEP, MED19, FAM114A1, EEF2K, RMP64, CR1L, PTCHD1, PQBP1, CYP3A5, EIF4ENIF1, MST1, CNKSR2, CLK2, RASGRF2, FAAH2, ARMCX3, C1S,
MRPS30, ACER2, AJUBA, MIR4519, PLAAT5, RAB39A, PIGF, QPCTL, GNB1L, RPLP0, ASNSD1, B9D1, NEK10, RPL14, DNAJC10, CDC34, NRCAM, DSCR9, RFC5, AMDHD1, PIM2, EMC10, SCARB2, DLX6, CD274,
NCKAP5, AGFG2, HHLA2, MIR3199-2, COL14A1, STMP1, RCE1, ROPN1, ITGA4, FZD10, LMTK3, CCDC28A, KGD4, AMER1, LNP1, DSCC1, KIF20B, MLLT6, RAF1, GATC, H2AC16, COL5A2, FAAP24, PIH1D1, ADAM10,
GSR, ADAMTS19, MEI1, KLHL12, NECAP1, KLF11, NAA30, PSIP1, RBM26, FGFR1OP2, AP5S1, BTBD10, RNASET2, LOC100507194, CFAP61, CYP7B1, ARHGEF16, PDSS1, MAMDC2, MIR1260B, GAS2L3, PCNX4, EP400, HOXC10, CWC22,
BEND3, LIMCH1, RIMOC1, NEFL, DDX3Y, CRPPA, SVBP, RANGAP1, NRP1, CR2, KLHL4, BAG2, PRDM8, IMMP1L, COX19, ABCA2, LUZP1, KIF20A, RBM4, FCF1, ENTPD7, PLXDC1, NDUFA11, LIPT1, CDAN1,
FAAP100, SASH1, BBS5, CYRIA, NCOA6, BRCA2, ARSD, HHAT, INA, FXYD6-FXYD2, PFDN2, RDH10, CEP57L1, CFAP144, CDCA2, ADAT2, MMP15, LINC00235, CISD2, CPNE1, DECR1, MIR4761, LRRK2, ADRA1A, P2RX6P,
RNF44, SEC11A, PIP5K1C, S1PR1, AKR1C1, RORC, RPL17-C18orf32, PDIA4, ASB5, P2RX5, FHIP2B, MAPK7, GBP3, GTF2F1, ABHD11, GALK2, MAN1C1, MIR4536-1, NDUFB11, HEXIM1, IRGQ, CCSER2, MIR1225, PPP4C, CCDC124,
ABHD5, WASHC2A, PNKP, GATAD2A, PPP1R14B, AGBL4, MARCHF7, CLRN3, DACT1, DNAJC16, CREBL2, MAN1B1, CYB561D1, TAFA4, PCNA-AS1, MRPL16, FPGS, NMNAT1, INTS9, ATP2A3, PLCXD2, CIMAP1B, ABCF3, ARHGEF38, ABLIM3,
EFTUD2, DOLK, FLRT2, AP2A2, PHB2, ELP6, CCDC57, MEA1, FTO, BMS1P4, MIR3912, ACTR6, DTNA, RSRP1, NOTCH1, CHIC1, COL7A1, DZIP1, MIR1292, JAM3, KCNJ4, PIEZO1, DRC9, HSBP1, WHRN,
ANAPC5, MRPL41, ARL13B, CCT6A, FOXN4, ABHD14B, ERI3, RAB6C, RIOK1, CCDC102A, NDUFA5, MIEN1, ALKAL2, HEXA, MIR1204, MALAT1, C1GALT1, CFAP276, FSIP2, PCDHA3, CORO2A, LZTS3, RAB19, ACOT2, FBXW2,
GPRASP3, CAPG, MTRNR2L1, SLF1, ANGPT1, EIF4EBP2, LOC100287015, RALY, NAPEPLD, LRRC61, PRMT2IP, EDIL3, ENDOV, PPP1R1B, EFEMP1, PANX2, RIC3, PHF2, CCDC73, NKAIN2, ORMDL1, NMBR, RRP12, ARL8B, HAX1,
BCR, FCSK, BTBD9, ADCY2, OFD1, DORIP1, MTRF1L, POPDC1-AS1, ACBD5, KLF3, HSPH1, NPTX1, EPHA7, PPP1R26, MAF1, BATF2, ROR2, ELMO2, C16orf46, GART, RNF32-DT, BCO2, LTBR, RBBP6, FBXO10,
CLMB, PACSIN2, MIR3928, OCIAD1, HNRNPAB, PPA1, NR2C2, MMP14, FBXO48, LASP1, HIC1, COG4, GRK3, MGC27382, CRADD, PPP1R14A, KICS2, GASK1B, SCAND1, PLXNB3, RRP9, PAK2, RPL35, PSME1, PLEKHO1,
CHST7, EPHB2, LEPROT, IFT43, ARL2, ANXA7, RCSD1, ID1, HSPA1L, MYCBPAP, S1PR3, PTGR1, AIFM3, RGS5, SNHG29, POLB, BBOF1, CHCHD2, FBH1, NDUFS7, FBXO25, FBXO32, PTPRM, ZNG1C, NUP155,
CLIC3, SLC49A3, EIF2B4, ISM1, SBNO2, AGXT2, DHRS1, AVL9, EIF2AK4, LOC400548, ALG11, FARP1, PDXDC1, CDC42EP2, LRRC4C, CGN, MAST4, ATF1, COG7, LIN54, GATA3, COLGALT1, RGPD8, MEGF11, CPT1C,
MST1R, PTPMT1, APLF, CFAP69, DUSP2, NRBP1, RPH3AL, HERC6, MPHOSPH6, MPV17, DNAJB13, POM121C, LOC441242, DDX55, NT5M, KDM1A, CDPF1, POGLUT3, ADAM17, N4BP2L2, PARP14, FERRY3, MRPL39, HSPA9, ASCL2,
NCOR2, CSPG4, MBOAT7, CNP, RPS6KA6, RASA3, RHBDD3, KPNA4, CLASP2, ASF1B, FAM20A, RGS19, MON2, AMZ2P1, METTL14, HGSNAT, ME2, LOC100132111, LINC02908, FOXA1, NXT2, ADH5, LOC389332, MERTK, LYPLA1,
AGTR1, ARRB1, ATP6V0B, ODF2, EXOSC3, HOXB9, CCNT2, HKDC1, DDX56, CS, MATN2, CAPS2, CEBPG, GRID2, CWF19L1, PITX1, AGR2, NF2, LINC03033, FUT6, MTRES1, APTX, COLCA1, CAND1, MBLAC2,
C8orf33, OSTM1, KLHL35, RFWD3, INTS4P2, DKK3, CHST2, NSUN3, MIR1227, RAMAC, C19orf12, CLN5, LARP4, ACVR1, PRAF2, NT5C, RASSF7, AJAP1, ENO4, PTK6, ERP44, IGFBP2, ANKS1A, C2CD4A, MCRIP1,
MIR1281, H1-0, LMTK2, PLAU, HCRTR2, MIR155HG, LRRC14B, ETFDH, NLN, GADD45GIP1, COX16, MINDY4, NHSL1-AS1, PITPNM3, ASAH2B, CCDC71, MKX, SDC4, NCALD, HPSE, GPER1, CBL, C10orf88, COMMD6, RAD54L,
AHI1-DT, ADAMTSL1, PPAT, MDGA1, LINC00471, PABPN1, PLCG2, RPS3, GAS1, FAM111A, CEP350, NUP85, DIS3L, COPS3, JADE1, FGF22, CCDC144BP, DIRAS1, ROCK2, LAMA4, PCDHGB6, RPL9, ETNK2, KLF8, HCG25,
CA11, GCLC, NFATC1, C1QTNF2, CTDSPL2, DUSP13B, PSENEN, MIR18A, CLCN2, PARP9, CYP2R1, ISCA1, PTRH1, LIPH, MIR4785, PDE9A, GFM1, METTL24, PPM1N, GCFC2, APCDD1L, MVB12B, C8orf48, ELP4, RCAN3AS,
MRPS9, CSTB, MAP2, MIR4790, CNKSR3, PMEPA1, AIP, CCNI, NR3C2, ORAI1, KLLN, PCDHGA6, PTPN23, SAMD5, NCAM2, PTHLH, JADE2, INCENP, LRIG2, HOXA7, EDC4, PAFAH1B2, CYB5D2, OSBPL1A, NRDC,
EXOC3-AS1, ENO3, RBM47, PPP2R5D, CHERP, EID3, CTSZ, MAP2K6, PCDHA10, COQ10B, ATP2A2, FBXL17, RITA1, CNTNAP5, CTSL3P, MAPK10, B3GNT1, PAF1, ANTXR1, NR4A1, BAX, MEGF9, COX4I1, KIAA1191, CAMK1G,
JHY, LOC100128164, DCLRE1B, FYN, ADAMTS15, MTFR1, MIR1908, COL4A1, CD276, PLIN4, GMPS, GPATCH4, CA10, C21orf58, DHH, HEATR6, MGARP, MCFD2, CDH11, EHBP1L1, GLI3, ALPK3, B3GNT7, CCT3, LOC100240735,
MID2, AP4M1, CYB5A, PPP2CA, POC1B-GALNT4, NES, DHFR, NKX3-1, SAP30BP, H2AC25, ARHGAP19, S100A1, COXFA4L2, P3H4, IL11RA, GPN3, NIPSNAP3A, PLA2G7, AFF1, CDK10, ITPR3, MCF2L, CATIP, ACP5, APPBP2,
OTUD7B, TMT1B, CTPS1, ERCC3, CNOT4, MXD3, RGMA, MICU1, DENR, EIF4A3, PLTP, GRK4, COX17, BCL2L2, RIBC1, C18ORF21, FGFBP1, ABCG2, MMAB, RPL32, SCAF11, DIP2C, LOXL1, DHPS, BEST4,
LCOR, FAM204A, POLR3GL, CPNE8, PAX6-AS1, MRI1, FOXL2, CHSY1, DOCK10, POLR3K, ACTR1A, HRH2, RNF8, DDX51, NDUFC2-KCTD14, PFDN1, EREG, ETHE1, IPO13, PLA2G12B, CASC2, CYP4X1, PLAC9, IFT25, BCAS2

Gene set: H3K4me3_epithelial cell of proximal tubule_hg19_2
